muscle atrophy
Bos taurus, Gene Ontology annotations

A process, occurring in the muscle, that is characterized by a decrease in protein content, fiber diameter, force production and fatigue resistance in response to different conditions such as starvation, aging and disuse.

Identifier: GO:0014889
Parent terms: is a muscle adaptation
Child terms with annotated genes: striated muscle atrophy (5)
Aspect: biological process
Evidence codes: IEA electronic annotation

Genes annotated directly (1):
- GATM (glycine amidinotransferase): involved in, IEA

Further genes annotated to more specific terms (5):
- ACTN3 (actinin alpha 3)
- MYOG (myogenin)
- GSN (gelsolin)
- CFLAR (CASP8 and FADD like apoptosis regulator)
- ASB2 (ankyrin repeat and SOCS box containing 2)
